# amyotrophic lateral sclerosis type 24

Organism: Mus musculus
Source: Alliance of Genome Resources disease annotations
Evidence codes: IEA electronic annotation; TAS traceable author statement

An amyotrophic lateral sclerosis that is characterized by adult-onset loss of motor neurons and that has material basis in heterozygous mutation in the NEK1 gene on chromosome 4q33.

Associated genes (3):
- Nek1 (NIMA (never in mitosis gene a)-related expressed kinase 1): implicated, TAS (Nek1<em1Hdt>) PMID:41804597 | implicated via orthology, IEA based on NEK1 (Hsa)
- Nek8 (NIMA (never in mitosis gene a)-related expressed kinase 8): implicated via orthology, IEA based on niki (Dme)
- Nek9 (NIMA (never in mitosis gene a)-related expressed kinase 9): implicated via orthology, IEA based on niki (Dme)

Identifier: DOID:0081378
Synonyms: ALS24; amyotrophic lateral sclerosis 24
Parent terms: is a autosomal dominant disease; is a amyotrophic lateral sclerosis
